ATP5E
Homo sapiens, Harmonizome dataset Pathway Commons Protein-Protein Interactions

ATP synthase, H+ transporting, mitochondrial F1 complex, epsilon subunit. This gene encodes a subunit of mitochondrial ATP synthase. Mitochondrial ATP synthase catalyzes ATP synthesis, utilizing an electrochemical gradient of protons across the inner membrane during oxidative phosphorylation. ATP synthase is composed of two linked multi-subunit complexes: the soluble catalytic core, F1, and the membrane-spanning component, Fo, comprising the proton channel. The catalytic portion of mitochondrial ATP synthase consists of 5 different subunits (alpha, beta, gamma, delta, and epsilon) assembled with a stoichiometry of 3 alpha, 3 beta, and a single representative of the other 3. The proton channel consists of three main subunits (a, b, c). This gene encodes the epsilon subunit of the catalytic core. Two pseudogenes of this gene are located on chromosomes 4 and 13. Read-through transcripts that include exons from this gene are expressed from the upstream gene SLMO2.[provided by RefSeq, Mar 2011] (NCBI Entrez Gene Database, 514)

Link: http://www.ncbi.nlm.nih.gov/gene/514
Set type: interacting protein
Association: protein-protein associations from low-throughput or high-throughput protein-protein interaction data
Measurement: association by data aggregation

Genes (6):
CYP17A1, MAX, MYC, SUMO4, TAF1, UBC
